HEY1 (hes related family bHLH transcription factor with YRPW motif 1) (part 3 of 6)
Homo sapiens, GTRD 20.06

Method: at least one ChIP-seq meta-cluster of the factor in the promoter, -1000 to +100 bp from the transcription start site

Bound genes, continued:
LTAP1, ENSG00000237021, ENSG00000215905, MTUS1, CEP162, SNRPC, TSPYL2, ACTG1P25, G6PC2, RPUSD4, CENPI, HADH, ENO4, EMC8, CENPBD1P, PEAK3, ICAM4, POLR3K, RAB27A, ZNF836, TIMM17B, SLC47A1, TFE3, HROB, FGFRL1,
MRTFA, ZNF621, ZNF561-AS1, ENSG00000263917, AP001267.2, LOC107984643, CD84, RPL18, AC007637.1, DAND5, ST3GAL3, PRKY, RDM1, ABHD17A, CDCA4, MKRN2, TRAK2, BTN2A2, TASP1, CTDSPL2, LINC02139, F11R, KLHL13, RNU5E-1, SPRY4,
METAP1D, DERA, CPT1C, LRRC23, LINC03014, THY1, B4GALT1, CAPN2, EIF3K, NEAT1, CCDC14, PPDPF, UXS1, SH3RF2, NFRKB, ZNF555, ECE1, THAP2, NEMP1, DCAF6, FKBP3, PCMT1, ZNF195, SNHG20, CYBRD1,
CDIPT, DARS1, RHEBL1, TMEM41A, ARPC5, ENSG00000267268, SNX16, AF213884.3, AKR1C2, ENSG00000186301, UCK1, RPS29, TMEM106C, B4GALT3, RARS1, ZNF586, POLR1H, SORL1, POP1, H2BC21, ENSG00000224669, ENSG00000260219, ENSG00000264187, WSB1, ENSG00000266824,
AOC3, PUS3, IRAK1BP1, SLC25A22, VEGFA, ENSG00000214646, SLC35B2, PEG3, SECTM1, ENSG00000267395, AF129408.1, STX16-NPEPL1, AP001267.1, PNRC1-DT, FOXD1, LINC00680, AKTIP, SHOC2, ENSG00000279362, AC074327.1, APBA3, TAF13, WRAP53, CAPN5, ZNF622,
CDO1, KDELR2, FZD1, TMCC1-DT, CHST3, BCRP4, ATXN1, RGS3, PLS1, C11orf24, DNAJC21, TSPAN6, AD000671.3, EXTL3, PLSCR2, EIF3L, ENSG00000249572, HABP4, CYP2J2, ZNF225, ENSG00000205464, NOTCH2NLA, C3orf38, KNL1, DNM1L,
SINHCAF, ENSG00000270980, RAB3GAP2, ARC, RPA2, RPF1, TADA2B, LINC01482, ZNF77, PANX1, S100A11, OR7E14P, NBPF3, APOL4, SDHAF1, HMX3, C11orf98, HDAC2, PFKFB3-AS1, SGTB, TOR3A, TLCD3A, ENSG00000236008, ENSG00000236514, RPS17,
ZBTB20-AS4, C19orf67, CIAO2A, NIBAN1, ENSG00000236153, MICAL3, SPATA1, MADD, ZNF629, PDK3, RNF14, AC015631.1, AC004803.1, CLTCL1, HDGF, LINC00869, DDX19B, NCAPD2, FAM131C, LINGO1-AS1, GNS, ENSG00000274798, MREG, MZT2A, ENSG00000176933,
TUBE1, EDEM2, ENSG00000234350, SH2B2, BLVRB, ENSG00000225138, CGRRF1, ZNF367, PPFIBP2, RHAG, ABCA4, RORA, EPCAM, EAPP, SLC51A, RBBP7, HACD2, SUCLG2-DT, FAM81A, TEX22, AC018653.1, ABCE1, SYP, SF3B1, CTSS,
PIK3R2, FAM149B1, ZSCAN26, ELF1, PFN2, ENSG00000237054, MORN2, ENSG00000259053, FCHSD2, PDHB, ATP6V0E1, AC010719.1, ITPRID2, PLAUR, CALM2, TNFSF12-TNFSF13, CYTH1, ALDOA, ANKDD1B, TMEM140, LOC101926907, MTDH, MT-RNR1, AC093677.2, GRAMD4,
ZRANB3, SDHAP3, ENSG00000231840, ARHGDIB, TAF6, FAM171A2, SLC13A3, EBPL, ITGAX, FBXL5, BCAR1, MRPS12, RMDN1, RNF26, RAD23B, NUP62CL, TMEM53, RNVU1-1, SNORD60, GMEB2, CD46P1, MICOS10-DT, IVNS1ABP, MBIP, C5orf58,
PLBD1-AS1, TMEM33, APBB2, ENSG00000255145, ENSG00000278951, IRX4, SUCLG1, LINC01558, CFAP418-AS1, HIRIP3, LOC105376944, NUDT19P5, H3C10, NDUFB5, NAT8, TEAD1, ERCC6, ZNF776, MIR425, SPIN1, HSPE1, PAIP1, SZRD1, CRTC1, KCTD3,
IL40, ADGRL2, TIMM23B, Y_RNA, ENSG00000280139, IL4R, AC017100.1, C20orf204, ENSG00000227110, UBE2G2, PTMA, H2AC13, SLC31A2, LAMTOR5, RNF220, MED14, ZNF528-AS1, TMEM167A, KAZALD1-DT, NVL, DROSHA, LYRM9, ST20, LAMTOR2, CD72,
PDLIM5, UBALD2, ENSG00000226912, CIP2A, ITPR3, WDR59, ZNF362, TBC1D8-AS1, NUTM2B-AS1, AC126175.2, CYREN, FNTA, ZNF749, PHLPP1, RPP25L, CDC42BPA, MSANTD4, TAF1D, LCTL, CCDC186, ENSG00000232412, ZNF283, AKT1, SFSWAP, PRPF38B,
PAXBP1, HSD17B10, AF129075.2, ENSG00000152926, NMT2, ENSG00000255136, MCCC1, PIGP, GLB1, ATF7IP, GPLD1, MRPL44, NUDT16L2P, AP3M2, AC104521.1, CCDC106, SLC7A7, AKIP1, UBE2J2, TNKS2, ENSG00000260475, CENATAC, RNY1, ENOPH1, CHAF1A,
AC090358.1, B3GALNT1, ADRM1, RBAK, NUP160, ENSG00000258072, OXLD1, SNX11, AL353803.2, ATN1, CHCHD6, NPIPB2, MAFG, ZNG1E, KLHL6, WWOX-AS2, TMEM154, CCDC88C-DT, MRPS27, MIR762HG, LNX2, UBAC1, UNC13D, SYK, MANF,
MIR200CHG, SHOX2, ENSG00000237276, IP6K2, GRK3-AS1, NCLN, SPCS3, DEPDC7, ZNF337-AS1, SH3TC1, PLEKHG5, PLP2, ENSG00000261761, SNRPB, H1-9P, SRRM2, GCN1, AC104389.5, HECTD1, ADO, IDH3B, CEP44, MAP2K5-DT, SERHL2, AMZ2,
E2F6, MIX23, EIF3I, FAR1, ENSG00000196826, ZNF286B, TBC1D19, EIF2S1, ENSG00000111780, LINC01547, ENSG00000259577, RAB3A, VESTAR, EXOSC4, FOXL2NB, ENSG00000231770, ANKMY2, FGFBP3, PAM16, GAS2, CALB1, KIAA1143, TPD52L1, ENSG00000229155, PCSK6-AS1,
PPP1R3C, TOE1, GALNT6, ENSG00000280893, ZBTB9, PSMB9, ENSG00000273571, TRIB3, ADGRE1, ENSG00000261054, AP001269.4, UBE4A, LOC101928107, AP1S1, MBOAT2, TMEM214, LOC105369167, CNTNAP1, ZNF189, ABHD14B, IGDCC3, DDX23, MIR4716, ZNF354B, HCLS1,
ENSG00000196295, LRP5, PREP, OSBPL8, MIR210HG, LINC01128, ADH5, RAB5C, PODNL1, OGFR, TMEM250, ENSG00000249307, CCDC83, KIDINS220, KRT18P55, TRAPPC1, FAM184A, ZNF559, LPP, TUBA1C, ARK2N, ZNF226, PATZ1, RPS8, TXNDC15,
SERPINB9, CFL1, ABCC12, AC016773.1, GPX3, USP27X-DT, MTFMT, PALLD, SPATA41, THAP9-AS1, PRIMA1, TRIP6, ANKRD40, SERPINA5, USP24, RRP12, DDX27, STAG1, RBM43, DOCK11, FBXO4, NIPBL, SLC5A4-AS1, YDJC, PLEKHA6,
ENSG00000278922, SLC25A34, AL118558.3, ENSG00000226419, ENSG00000250654, ZCCHC17, TM7SF3, SMAD4, EIF4A2, RAVER1, TIMM44, PRR12, CMTM8, NAA38, EGLN1, LIG3, NDUFV1-DT, FAM193A, INHBE, ENSG00000276805, RNF123, ZNF182, CYB5R5, CCDC68, CPAMD8,
KCMF1, SLC16A1, CLNS1A, ZSCAN32, MT-TV, MAPK8, AK9, RN7SKP114, TJP3, LUC7L, SLCO3A1, TFDP2, SIPA1L1, MROH8, ENSG00000213946, SDCBP, MIR3199-2, MROCKI, NEFH, RNA5SP237, ARIH2OS, IL6ST-DT, ZNF566-AS1, ENSG00000281311, TRIM46,
WDR5, KLF1, CCDC142, ENSG00000232380, ENSG00000228917, ILKAP, SAP30L-AS1, ZNF24, MIR5696, UBLCP1, SLFN5, RPS6KA3, SLCO2B1, MYL5, THTPA, LINC01623, FAM13A, SF3A2, DOK4, MRPL17, ARHGEF6, MT-TQ, PSMB4, TBC1D5, PHF3,
AC093911.1, VPS45, RPS6KA5, ACAP2, ATP5F1C, CRYZL2P, MRPL40, ENSG00000277755, CHRM3, MAP1LC3B, YWHAG, ENSG00000227370, CLDN7, SELENOH, PRR4, ME2, FAM151B-DT, TMEM187, ENSG00000239523, ANTKMT, ATP6V1E2, ABTB1, TBC1D15, AC006116.9, SDK1,
PXN-AS1, CFAP68, AC002310.4, PCED1A, NDRG1, AXIN2, SCOC, CFAP410, AC008572.1, FGF5, TENM3, SAMSN1, APOF, MBNL1, RHBDD2, PRDX5, PITPNM2, MIR4733, AC010336.2, FAM66C, IREB2, VPS51, CDHR3, MYL11, S1PR2,
MAU2, SMIM10L2A, C1orf52, ERAP1, AL691432.2, ENSG00000197943, OPA1, MIOS, FAM107B, ZHX1-C8orf76, MRPL47, CDC37L1, SLC7A11, RAB11B-AS1, THAP10, MAFTRR, RPS15, TMEM185B, ZFX, CACYBP, MAPK9, RAB3IP, DOP1A, RNA5SP397, ADCY6,
AC016700.3, AC078802.1, UBE3A, ENTPD5, PPP4R3B-DT, CNST, HMGCR, RPL31, KRABD4, NCAPH, SNORA24B, FTX, ZMAT3, UBE2O, SMCO4, RILP, ANGPTL8, ENSG00000228737, DUSP28, RXRB, CD164L2, POLR2D, ENSG00000258924, U47924.1, COA1,
ARHGEF12, HLA-C, BICRA, ENSG00000259545, RTKN2, WASL, AC245140.2, AL158211.3, NUP93-DT, PHF19, AC004147.1, GAB2, COPS3, AQR, ENSG00000273345, MBD1, MED19, CTF1, FNBP4, ENSG00000258777, AL354919.2, MPDU1, ACBD3, STIM2-AS1, SPON2,
TRG-AS1, TGFA, GAPDH, U2SURP-AS1, GAD1, GCFC2, ENGASE, TRMT13, ENSG00000215452, TRAPPC2B, CDKL5, RRM2B, TGOLN2, HYAL3, PPP4C, ESF1, ARHGAP1, ENSG00000267952, NDUFB2, CLBA1, TANC1, ZNF526, USP2-AS1, SLC17A1, ACD,
MIR6070, RPL22L1, FAM86HP, ENSG00000238199, FAM111A-DT, DLGAP4-AS1, ZC3H15, ENSG00000263709, ATP6V1E1, PRR5-ARHGAP8, CHEK2, R3HDM1, CEP89, MBD3, FYTTD1, SUSD6, EPPK1, LUC7L2, AGMO, FITM2, CLEC4C, LOC124904890, COQ2, SYT8, DEXI,
MEPCE, GPALPP1, PCAT7, MIR638, RTF2, AC083900.1, POU2AF1, AL359878.1, CKLF-CMTM1, APPL2, SPA17, GABBR1, RNFT2, TVP23C, CYP51A1-AS1, UNKL, GPATCH4, ENSG00000270419, IL12A-AS1, CA13, ZNF232, VWA5A, MRPS25, RTN4RL2, MIR2113HG,
TMTC2, MTFR2, TKFC, TNFRSF19, NSUN5, ENSG00000179101, TMEM156, MARS1, ANXA5, AC091965.1, ZFPM1, ENSG00000257800, S100A16, ING2, TAF8, RBM39, LINC01132, PSIP1, DDX1, AC008440.3, SSTR5-AS1, HSD11B2, LOC124904669, AP1G1, DAXX,
NEDD8-MDP1, C1orf50, PNPLA6, LINC02140, KCNH2, TPM3, MTCH1, MTERF2, RESF1, EBP, DCK, AC027277.2, LTV1, CSAG1, MRO, CTC1, ENSG00000231441, PURB, PEX1, ZNF606, SEC22B, GLRA3, ZBTB41, MINCR, CCT8,
SAMD4B, MOV10, BRAP, NRARP, NHEJ1, MIR4429, NFE2L3, ERC1, HYPK, GLO1, CLOCK, ELOA, ENSG00000253893, ENSG00000269514, MINDY4, DENND10, NUCLEOLIN, LILRB3, PCK1, AC123595.2, TAOK3, NPSR1-AS1, UCA1, UBN1, RUSF1-DT,
ZNF658, ENSG00000226435, NHSL1, ACSM2B, PRH1, ENSG00000271335, ENSG00000272459, SHF, LINC01585, PIH1D1, GPATCH3, SIPA1, MIR5188, AC008738.1, ZNF823, ENSG00000213344, AC015871.4, NCOA6, SH2D1B, PHKA2, DLX4, CFAP299, TMEM25, TENT4A, COL7A1,
ASTE1, EVA1B, SHLD2, KRT32, RASSF3, PPP1R14D, RPL24, MT-ND2, ZNF200, TBC1D24, KDM4D, SLC35G1, ENSG00000215790, DBN1, ENSG00000259353, ENSG00000206702, MDH1B, RAPGEFL1, SUMO2P13, CYP4F3, TSPAN33, ZFP91, NRDC, GIMAP2, TSC22D3,
SC5D, APOC1, OSGEPL1, TUBAL3, BTBD3, ENSG00000238221, TMEM132D-AS1, ENSG00000261604, ARF4, SLC6A19, HACE1, DDX39B, COA8, H3C13, MIGA1, RECK, USP47, H3C6, PIGB, RHBDL1, SLC27A2, MKI67, GATB, LINC01582, MTX3,
HLA-K, EXOC1, U2AF1, GPAT4, HAUS7, EIF4EBP1, MIR152, NABP2, TEN1, TTC39A, WARS2, VPS4A, NARS2-AS1, MTMR1, ENSG00000260526, DDX41, ENSG00000270316, LOC105372165, NAPRT, LOC101929657, PRICKLE1, GMCL1, ZNF335, ENSG00000267191, SP7,
CXXC1, C2CD3, ZNF816, MIR548AL, ENSG00000248503, NRBF2, FAM199X, RPS4XP16, VWA8, NICOL1, FNDC3B, APRT, NYX, CIDECP1, TNPO1, WIPF2, MAP3K15, FBXL20, SECISBP2, ENSG00000242154, M6PR, N4BP2L1, SRP54, PIAS3, DMXL2,
VTRNA1-2, ENSG00000215154, SLC43A2, NOC2L, STIMATE, ZMYND15, VASP, ACSS1, AC007663.3, NUDT16, GMPS, SLC4A1AP, GSTO1, VAC14, CEP128, ZHX1, SPIN2B, ENSG00000261423, BAZ2B-AS1, MAGEA12, SLC11A1, ENSG00000256073, SLAMF6, ANGEL2, SLC25A23,
BAIAP2-DT, SEC24A, SGO1, BAZ2A, RPL26L1, FAM20B, ITFG1, CCDC42, DLK2, MAP4K5, NOTCH1, CCR7, TSPAN7, GIPC2, SPATA2L, APOO, RCAN2, UBE3C, PIK3CD, ARL6IP6, TMEM259, MSANTD2-AS1, C19orf48P, ENSG00000263212, AC008406.3,
ARL16, AC025766.1, PRMT6, AC005381.1, ENSG00000279964, CPA1, HNRNPDL, SIRT2, HCN3, KIF23-AS1, FOCAD, CCDC74BP1, AGER, SMIM20, ENSG00000232874, LOC613206, AC010997.5, ATF7, RADX, TCFL5, ZNF585A, NMB, ENSG00000281010, SALL2, MACC1,
SLC25A10, UPF3B, AKR1A1, ENSG00000256030, DDIT4, SALL1, ASH1L, IGHMBP2, RBMS1, ANO9, RPS15AP12, COX18, ENSG00000272822, WDR36, INAVA, UQCRQ, ENSG00000280603, KRTAP5-14P, RHOV, TBL1Y, ICAM1, SNORA80E, TNS2-AS1, PPIP5K2, ENSG00000227038,
SLC39A5, BHLHA15, CCZ1, VEPH1, FDXACB1, RWDD4, CCL15, FOXO1, SULT1C4, CDK4, FAM227B, C12orf43, MAP4, MBD5, STMN3, AC112219.2, PSEN2, ENSG00000261002, CEP83-DT, FAM120C, COMMD7, SCGB2B2, TSPYL1, SLC29A3, ENSG00000255992,
POM121, EPB41L4B, BAG3, LARP6, AL353747.2, CCNDBP1, COL18A1-AS2, CRCP, RALY, LOC107986277, LEF1, MT-ND5, MRPL51, LSM12, ITGB7, HOMER2, TEX38, DDAH1, POGZ, BLOC1S6, KCNIP3, CYP4F36P, AC093766.1, CEACAMP10, MBNL3,
TCF25, SRSF4, MIR6802, UBTF, NUP210, CPEB3, ZNF875, AC073263.2, LRRC8D, ENSG00000263237, TIMELESS, KCTD20, TCEAL8, PRP4K, ZNF230, NSFL1C, PCYT1A, MRPS28, SSR1, MBNL2, EOGT, UBOX5-AS1, TMC5-AS1, TESK1, MYL12A,
MINDY1, ADGRE5, ITPKC, ARL3, CHD9, MT-TT, ABTB3, SULT1A1, ENSG00000273596, USP7, SUSD3, TMEM217, CKB, EFNA4, AC073896.4, AP001496.2, ZNF451, PDYN-AS1, ISG20L2, ELMO1, SYNCRIP, PCBP1, RNF157, ARMH4, ATP9A,
ENSG00000251298, ENSG00000235058, FECH, DDAH2, ANKRD13C, MKRN1, KRABD2, HCG25, PXDC1, YIF1A, MACROH2A2, CCDC18, ENSG00000254554, PDXK, CIAO3, ANKRD39, PLGRKT, PITPNM1, TARDBP, C1orf216, ZC3H3, TPCN2, POLR1G, AC125494.1, MIR574,
ZNF76, EIF2B3, ENSG00000198211, RNU1-136P, ZNF524, AC093503.1, RFFL, POLR2B, YPEL1, MARK4, CD63, NETO2, CPS1, POLDIP2, LRSAM1, TIMM21, ENSG00000279174, SLC25A13, PSMA3, MR1, MTAP, ZNF570, ENSG00000267658, ENSG00000240050, BBS7,
UBE2Q2P6, SLC17A7, ENSG00000228903, AC007029.1, CCDC13-AS2, RBPJ, MAGI1, ZNF654, MSH4, LETMD1, AHCTF1, PAQR8, LYPLAL1-DT, TUB, NAV2, ENSG00000280277, SLC38A10, CAAP1, ETV1, ALDH1B1, SPINT1, RPN1, TLCD4, RSRC1, HDHD3,
AL353801.3, MAP1B, ENSG00000227953, FKBP9, CCDC71, ATG13, ENSG00000224418, AFG2A, KRABD3, NPPC, ZEB2-AS1, WDR19, AL139288.1, ENSG00000250771, MIR3153, BTBD16, POLE2, HMGB3P22, PIGW, ZNF786, ZNF774, MIR223HG, FAHD2B, XAF1, CCDC6,
BYSL, VPS54, LINC02371, PPM1B, DHX33, RFNG, WDR93, MIA2, GOLGA5, HDHD2, RNU6-323P, AL358473.1, RASSF1-AS1, PLEKHA5, SCNN1A, EMSY, PRELID1, AL133396.2, SETD2, MSL3, UBR4, BLTP1, MIR6781, USH1G, SNTA1,
MRPL50, LTBP4, ENSG00000144455, TESK2, MCIDAS, ASB16-AS1, AC087623.2, ZNF572, NHERF2, NTPCR, RAD51, H2BC3, AC107081.2, SPINDOC, CENPX, AL355490.2, SNORD12, INTS15, FARP1, RSAD1, AP001267.4, H6PD, RNF167, SP100, RPL39,
ENSG00000263884, TFEB, EVL, MKNK1, CCNY, KDM4A, ENSG00000247844, BDH2, PRTG, LASP1, ENSG00000271109, S100A10, OTUD5, OPLAH, ENSG00000237361, RHPN2, HNF4A-AS1, ENTPD2, ABCC6P2, ZNF512B, BRCA2, YRDC, ANKRD31, CS, ENSG00000234142,
FGF22, ENSG00000283549, EIF3E, PNMA8A, ZNF79, TRGV7, AL008718.2, PRKAR1B-AS1, ACSF2, AF111167.1, AC005225.2, HYCC2, MYRF, POLD2, NDUFB10, GNAS-AS1, CKAP5, LPCAT1, CILK1, AC006504.7, PLEKHA8, POU6F1, WDR35-DT, ZNF525, CINP,
AC242426.3, SLC38A3, SLC25A20, Z98884.1, RNF146, NPC2, ENSG00000248101, CD81, YARS2, GSDMA, PSMB5, SUGT1P1, DNAJB5-DT, ENSG00000232320, MIR25, HEXA, ENSG00000180385, HNRNPH2, NIT2, SPATS2L, LINC02882, RNVU1-24, CYP51A1, GNG5, CENPL,
OSCAR, TSPAN3, AC105137.2, SIL1, PDIA6, G3BP2, AL365356.4, WDTC1, LONP1, CKMT2, CFAP210, MOB4, CDK20, FURIN, CISD3, MCRIP1, MED1, ENSG00000234494, ZNF398, HISLA, TAF1C, CCDC69, SNORD95, TMEM209, ENSG00000225727,
TMEM160, BTN2A3P, MSX1, IKBIP, CCDC80, CLEC4OP, SDHB, TTI2, SLC7A5P1, APOH, RAB14, ENDOU, DYNLL2, ST6GALNAC1, XRRA1, PPP1R12B, TPTE2-AS1, CNRIP1, SLC7A6, RADIL, JMJD4, RPL7AP70, TMX3, RNU2-48P, AP4M1,
ZBED3-AS1, HSDL1, DNAJC16, CA8, MOB1A, PTTG1, PDE4DIP, KDM2B, COPS7B, ENSG00000256825, PCDHB14, RBX1, ENSG00000279983, SLC38A2, CKS1B, COG8, OAT, ACTR8, PCBP4, ENSG00000229140, AC020922.4, ENSG00000233871, BMS1, NAGK, SNRPE,
ANXA1, CEMP1, SLC71A2, AL035458.2, TBC1D25, STXBP2, ZNF148, SNHG7, MYH9-DT, ENSG00000268957, USP42, ENSG00000229582, ZSWIM9, OST4, FABP1, SIRT5, ENSG00000279346, NELFA, CWC22, GLDC, NAPG, AL020996.1, NYAP1, DHX34, PRPF40B,
PUS10, ENSG00000233008, CYP2W1, MAP3K6, DPY30, ENSG00000253582, TAGAP-AS1, AL513165.1, SLCO4A1, RNH1, AK4, RHOBTB1, NIPSNAP3A, ZNRD2, ZNF688, TMEM203, TMEM39B, AMHR2, C7orf78, ZDHHC20, TIMM22, ZNF230-DT, PAPSS1, BCKDK, ERVK3-1,
AC006064.1, ENSG00000272057, ENSG00000159239, LINC00879, QTRT1, GAS6-DT, PYGB, FAM81B, C1orf116, MT-TL2, HTT-AS, KCTD21, DRG1, BMI1, ENSG00000272752, ENSG00000235243, NOL9, HIC1, DDX17, LCMT2, HIF1A-AS3, LINC00922, ENSG00000272762, FAM221B, E2F4,
DPP9, CBFA2T2, RNF185, AC016027.1, HMG20A, ENSG00000226756, ENSG00000260285, CARD9, ZFAND5, H2BC10, RARA, ITGB1BP2, GPR39, TRAF7, HES1, CCND1, LIMK2, CSNK1A1, B9D2, ZCCHC24, SLC38A1, SNRNP48, ENSG00000250762, PBX3, HSPA1A,
PELP1, PLK5, JAK1, KAT2B, PIK3R3, B4GALNT3, AC114803.1, LOC101928565, TMED6, ENSG00000274605, EMG1, C1orf167, TBC1D31, INPP5B, ENSG00000272205, AIF1, SCYL2, AFG3L1P, SMG7-AS1, LACTB2, NOAZFP, ENSG00000145979, PBRM1, TOB2, VPS16,
ZNRF3, AC099343.2, PLOD3, AKAP12, MGST2, ENSG00000269019, SRGAP3, COX5B, RAB21, INSR, NSUN2, VPS9D1, TYMS, CXCL1, AL583722.2, TNFRSF10D, LINC01756, ARL15, LIG1, TTLL7, RPSAP31, A1CF, DNAH14, PSMD1, ZNF746,
CCDC88A, TOP2A, H3C4, UBE2R2, TMEM125, TMEM62, ENSG00000224322, TRIM23, USP35, ENSG00000279132, GUSBP11, ERCC6L, ENSG00000255292, LTBP1, SAMD8, ZNF263, MRI1, RWDD2B, ENSG00000260342, TCEA3, ENSG00000279423, ARHGAP12, POLR2G, PDE6G, ERP29,
SSR4, AK3, OSBPL6, DYNLT2B, ENSG00000282682, SPRY2, NOS1AP, LOC105371430, CCM2, HYI, TRIP4, AL450468.2, KNOP1, CDC73, SSR4P1, NAA50, ERN1, IBA57-DT, GABARAPL1, CSTF1, NECTIN2, SNRNP35, MYO18B, RMC1, VIRMA,
NDST1, SMAD6, CLINT1, FASN, SLC2A5, LOC124900256, ORC3, SEC61A1, RRP8, GCH1, ENSG00000245322, SARAF, DDX47, SELENBP1, ENSG00000227243, MOCS1, ENO2, RNY4, BHMT2, MRPL46, DIAPH2, RHD, ZFAND2B, MARCHF6-DT, TLE1,
PITHD1, LIAT1, IL5RA, PIAS4, FOXP1, PCDHGB1, SLC44A4, GNB1-DT, HIPK1-AS1, ABLIM1, GADD45GIP1, MIR3649, LINC01549, NOP2, SH3BP5, ARID4B, CBARP, ADGRE2, HYLS1, CD82, NFATC2, HIST2H2AA4, ZC3H12C, ITPR2, ENSG00000248668,
SSX1, PLOD2, DDIT3, GPC2, LOC400622, RSF1, ENSG00000223797, AL353622.2, ENSG00000271849, BLOC1S5-TXNDC5, STAMBP, ENSG00000259425, NUDT16-DT, LRRC1, CTDSP1, HOMEZ, ENSG00000269921, AC026191.1, EPC1-AS1, XRCC5, SH3BP1, ENSG00000235035, PLBD2, MAFK, SCAP,
GATM, GMPR2, FRY, BIRC7, RPS11, SCAMP1-AS1, SCARNA13, ANKRD55, SLC31A1, RN7SL296P, TNRC6C, PRRT3-AS1, PROX1-AS1, AC016405.2, CD36, ESCO2, FGGY, FNDC4, CDKN1B, TSR2, RPUSD1, DLG5, AL109945.1, SETD1A, KANK3,
ENSG00000237786, RSL1D1, ENSG00000166272, ENSG00000244649, ENSG00000280302, LOC124900217, GFPT1, NEK1, RUVBL1-AS1, HSPA6, SCML1, LRRC28, ENSG00000260000, NUP188, PHB2, ADH6, ITGAE, ENSG00000280537, NOL11, YWHAH-AS1, NUP58, ENSG00000186152, DIXDC1, ECPAS, CDCA5,
FAM89A, ZNF433, POLR1A, ENSG00000228835, NMI, SLC60A2, AL359551.1, TPRA1, ENSG00000253603, NDUFV2-AS1, IQSEC2, MARVELD2, GSN, SLC25A30, MIXL1, ACSS3, CEP68, AC074050.2, LOC102724220, RAD18, GYPC, SLC35A5, HDAC6, G2E3, MSANTD2,
ZNF695, MADCAM1, MAP3K20, LYPD5, XAB2, A1BG-AS1, TMEM70, CLTB, PGS1, ENSG00000270607, FIZ1, TNRC18, MEN1, GNRHR2, MARCHF6, SIRAL1, NFKBIA, ZNF177, TCTN2, HBA1, RNVU1-28, MIPOL1, H2BC17, MROH3P, CES2,
TMEM121, HNRNPUL1, AC005229.4, SDSL, SCO2, STT3A, SPATA20, MIR5087, TNFRSF10C, PUM1, ENSG00000269095, ENSG00000224366, LGALS3, LINC01993, ACTA2, PPP3CB-AS1, ZNF223, H2BC15, DUT, WWTR1-AS1, ENSG00000226825, ENSG00000203321, NUDT12, THOC7, SYT11,
PPIAP68, NFATC1, ETFA, MKLN1, UBXN6, SLC15A3, PLIN4, GNE, PTGDS, ENSG00000260281, RPL21P43, C11orf58, ZNF407, NADSYN1, ZNF142, NDUFS2, G6PC1, LCN15, IL17D, BRAF, PPEF1, CIBAR1, AACS, AZIN2, OCLN,
ASB7, DDHD2, ZNF320, TSPAN12, ZBTB12, ENSG00000248693, INTS10, NIP7, DEUP1, ENSG00000239899, THUMPD3-AS1, GSTM2, ADAMTS14, MED7, ENSG00000272741, ZNF32, FSCN2, VPS26C, ZNF208, ENSG00000259595, MT1F, BSCL2, RPL8, AC093512.1, ENSG00000280453,
ENSG00000105889, SAXO4, TBC1D32, EPHA2, ENSG00000283451, CEP19, HINFP, THYN1, RCL1, OAZ1, NIPSNAP1, VILL, KIF21B, AC044849.1, CTDSPL, TENT5C, ENSG00000223799, HSBP1L1, ANKRD20A5P, MRPL32, MRM3, TMEM256, STAG3L4, RPL27A, RPL18P4,
PLEKHO1, ENSG00000246877, URGCP-MRPS24, DYDC2, FERRY3, MAMSTR, HECTD4, ZNF16, ALG13, RNU1-34P, CDC42SE2, ZNF827, CLIP1, MTCP1, ECE2, ENSG00000259316, TSPAN15, LACTB, DLGAP1-AS6, ENSG00000282995, EFCAB13, NGEF, ZSCAN5A, AL050403.2, TAF1A-AS1,
TMTC1, CCNG1, CD37, PAICS, EBF4, LOC124904478, DDX60L, MSMP, Z95114.4, ATG4B, AC130343.2, PGAP2, ENSG00000063587, EGOT, ZNF782, ZNF264, PDE7A, EEF1B2, AC022916.1, RBM47, OSBP2, PNISR, PPP1R2, GPAT3, SCRN3,
TASOR2, THUMPD1, ANKH, PISD, AC013394.1, LIFR-AS1, PRR13, SPARC, PSCA, ENSG00000237004, DENND1C, ARMC7, ANAPC11, SLC4A5, PSMD14, KLHDC10, GMNN, PLAA, IMMP2L, KIAA1586, DNAJC19, KCNJ10, GNB1, AC244517.11, MIR4425,
H2BC6, RPL4P6, MAP3K10, ENSG00000246250, NME6, TTC39C, ENSG00000279879, INCA1, STAM, AL356652.1, ZNF232-AS1, MRPL55, ENSG00000274775, LINC00200, BSN, FOSL2, TAF1B, GLT8D1, ATG14, DRC7, SEPTIN11, PPA1, PI4KB, MAP2K7, KPNA7,
AC147067.1, DTL, TDP1, NKRF, PRPF8, NBPF11, POU2AF3, AC087276.2, FKBP5, RNU6-611P, AC026401.2, SLC2A8, ENSG00000233170, DENND1B, APMAP, DDX10, LGALS8-AS1, DMGDH, PDZD7, MIR4522, CERT1, ATAD3C, ALG12, DYNLT1, TAF12,
ENSG00000168746, MRFAP1L2, SLC25A44, MTHFS, BTN3A3, TMEM234, MEIG1, HOOK2, UNC119, POLR1F, ANGPTL4, NLRC5, LMF1, TCEAL1, NCKAP5L, TICAM1, GNAI2, PKP2, MCM2, UBQLN1-AS1, ENSG00000227398, FAM120B, LRRC8A, ZNF514, ATP2B1,
SLC25A5, TMF1, APOM, TTC28, GKAP1, CGB7, GPRC5D-AS1, ENSG00000268400, RNF227, FBXO16, PHYHIPL, ZBTB45, AL512791.1, FGFR1, ENSG00000279742, NDUFS7, NLRX1, FBXO3, MAP3K12, SRA1, POU2F3, ATAD3A, PSME2, CPSF4L, RWDD3,
LIPT2-AS1, LINC02525, ENSG00000235663, HDGFL2, AC074032.1, DEPDC1, ENSG00000227406, UBAC2, MAPK9-DT, PTRHD1, PIM2, ZNF568, SULT1C2, AGL, MAP2K4, ENSG00000258376, DES, RNF103, CAPN14, LSR, ESPL1, ENSG00000261242, PPP1R14C, CCDC3, ENSG00000249741,
PIK3C2A, SASS6, ENSG00000267446, TDRKH-AS1, BCLAF1, ENSG00000250568, ARHGEF39, GLTPD2, STK26, IQCB1, NOP35P1, UNK, RPL7A, CDH1, SLC3A2, ENSG00000251680, SLC8B1, AC093627.3, ARRB1, TSPAN4, RBM7, ZNF696, WDR33, NEK8, TARBP1,
CDC14A, ENSG00000267299, BEND6, HSPA5-DT, CARMIL3, PCYOX1L, SEC14L2, KIF11, ENSG00000257390, ZNF497, STK17B, CCDC122, ENSG00000255144, AL138995.1, AC118755.2, DPP7, SLC6A8, COG1, ENSG00000234816, TMED9, SPART, AATF, ENSG00000257355, YWHAZ, PREB,
PAFAH1B1, RCOR3, MIA, CCDC163, HMOX2, CLPB, CNGA4, ATRAID, LINC00624, EIF3G, VGLL4, SNORA70, HEXB, MT-TP, NREP, TEX11, RPL37A-DT, LINC01271, ERICH4, PSRC1, CCDC39-AS1, RBIS, ABHD8, SNORD45C, RDH11,
EP300-AS1, CHILL1, LOC105373888, MIR190B, ELOVL3, TCAM1P, KLHL24, AC096649.1, RNF217, MIR4665, COPS8, FH, ENSG00000266969, EPO, DNAJC9, TNRC6A, MAPRE2, ENSG00000259843, ABCF2, TSNARE1, AC231533.1, DLX1, ENSG00000237978, GORAB, RDH10,
GALNT7, ACTR1A, ABHD14A, SLC10A4, NCAPG, CDK2AP2, SRSF6, NAA80, AC092941.1, ARFGAP3, LZTR1, CARNMT1, SNRNP27, ARHGAP18, TAP1, NUB1, SYS1, TMEM74B, ITGB4, SURF1, FGD3, ENSG00000279329, PCSK1N, SUMF2, PGM2,
RPS2P32, GTF2H3, AC026691.1, BRD4, PINK1, ZNF268, ICA1L, RELCH, WNK4, AC004832.4, GET1, CRYBG3, NOMO3, CARD19, LOC101929536, ENSG00000272888, FGF11, SNX12, SNX7, ATPSCKMT, CXCL2, FAM168A, ZNF653, TMCO2, RNF139-DT,
ENSG00000253695, APP-DT, CDC6, AC007384.1, TINF2, MFSD11, PRPF19, TTC31, INSIG1, ENC1, ENSG00000257489, TRIM15, RNU6-1276P, ATG10, PPP2R1A, C1S, USP2, LYAR, RAB28, ANKEF1, RICTOR, MROH1, OCIAD1, CDA, TRPV2,
LINC00863, THEM4, ARRDC2, ENSG00000247324, IMMP1L, RORC, CCNJ, ADAM10, CHST7, SYPL1P2, AL118522.1, PANX2, KCTD17, DYSF, LOC101928796, KLHDC3, GFOD2, HLA-F-AS1, AL161669.3, UGT2B7, AC055811.3, GTF3C5, AMMECR1L, LLPH, CAPN10-DT,
SEL1L, LINC01960, NEDD8, BRSK1, N4BP1, AP4B1, ENSG00000266904, MMS22L, INO80, DNAAF6, TP53TG1, ZW10, NBEA, PRODH2, NT5DC2, ABCA9, PTAFR, HCG18, ENSG00000258790, GUF1, PPP1R26, RBM27-POU4F3, UBAP2, RNF168, THAP7,
TXNDC5, KBTBD2, FAM135A, AC145124.1, ENSG00000228144, CELF1, SACK1D, ADCK1, TMEM141, UVRAG, DLK1, CA14, ZHX2, CHTF18, KBTBD13, UNC13B, MX2, SPIRE1, GCNT3, CTDNEP1, SNX10, PRKAG2, ATXN2-AS, HDAC5, LINC02610,
COL4A2, POMT1, ENSG00000267239, LOC105379109, VPS37D, ENSG00000233483, RPL13A, DAPK3, PIGA, ABL2, TPPP3, TUFT1, SUV39H2, AFMID, AAMP, IFT74, ENSG00000203441, AL158151.3, ZNF563, EID1, MCM8, ZNF548, AC134682.1, ZBTB40, CCNE1,
TMEM165, TM9SF2, DESI2, EPHB6, STMN1, AKT3, CARHSP1, DGKA, FEN1, CRY2, SH3PXD2B, TTC21A, SMARCAL1, NDUFV3, ARHGEF40, ENSG00000259641, ZNF300P1, PMS2P7, FBXO15, ADD2, ENKD1, AL137802.2, RBPMS-AS1, CD19, LSMEM2,
PARP1, AC024575.1, ST6GALNAC3, ENSG00000280160, LRRC8B, PPIA, OASL2P, GLUD1, TSEN15, EEA1, CNOT9, TENT5C-DT, PPP1R13B, NAT10, PTPN12, ENSG00000259349, ZNF461, ZNF783, RNF6, KMT5A, BLTP3A, CRIM1, MPDU1-AS1, CHPT1, NRBP2,
CNPY4, HOXB3, SLC39A9, AC239799.1, ENSG00000231031, DR1, AC026124.2, RF02164, GPSM1, ZNRF3-AS1, TACC1, MIR4466, ADGRL1-AS1, CD80, FBXO30, ZMYM2, RNU6-287P, CD46, OSBPL7, MCM7, AL049612.1, TYW2, KCNK5, ENSG00000249069, AC103808.3,
CEP41, RNVU1-19, OXSR1, TMEM150A, MOGS, MCCC2, ARHGAP28, LOC105371062, FHL1P1, ENSG00000176912, NEUROG2, ENSG00000227910, USP6NL, ENSG00000238287, CD2BP2, WDFY2, ELAC1, SLC25A40, SLC20A1, KDM6A, MEIS2, ENSG00000240790, HSD17B6, HMGB3, UBR5,
JAGN1, PRR14, CCNJL, ENSG00000249209, FAM131B-AS2, SRXN1, SH3BP5L, PKDCC, RABEPK, AC104662.2, ERCC6L2, ABCG5, SNX4, RNVU1-7, XRCC4, CENPA, PTPN14, UBL5, ENSG00000232725, AL512598.1, PTCD3, EBI3, GATA1, ENSG00000267416, HERPUD2-AS1,
MTHFD1, ADAT3, GATAD2A, LMO2, RNVU1-2A, ENSG00000218596, MMP24OS, AKR1C3, LOC101928087, RPS6KB1, RASGEF1A, OXA1L-DT, NFAT5, ENOSF1, ABCA2, MPZ, NALF2, TRAF2, ACADVL, ZDHHC11, DDN-AS1, SLC67A1, BFSP1, MRPS21, SH3PXD2A,
RFX7, TMEM161B-DT, TNS1, CCDC150, RPL12, SERF2, LRRC9, PLTP, NBEAP2, SPR, REPIN1, IFT172, NUP205, RHEB, ENSG00000261029, ZNF18, CRYBG1, DHRS4L1, PES1P1, HTRA2, SLC2A9, ASPNAT, AL627171.1, MRPS31, ZFHX3,
ENSG00000272273, LINC01703, DLG3, MAP2K3, BLOC1S5, ARL6IP4, AC118553.1, TFR2, ENSG00000273155, TGFB2, DLG1, MND1, LINC02532, OXCT1, ENSG00000197182, NBPF9, BRD1, MRPS23, WNK2, UBE2M, NT5E, MIR7111, EGFR, NKX2-5, LYRM4,
NIFK-AS1, ENSG00000230201, COLGALT2, ADCY9, SLC16A10, BRWD1, EFL1, PTPN21, NEPRO-AS1, AL034349.1, ODAD4, ZNF319, NIFK, PSMA4, PTPRM, ENSG00000244167, CRACR2B, BMPR1A, SLC2A3, ZNF609, RNVU1-23, THRB, AC245014.1, AMFR, ENSG00000251301,
ENSG00000270604, ENSG00000228709, SLC26A2, SERPINA11, ABCC11, TMEM138, TAX1BP1-AS1, ENSG00000265342, SAXO2, AC027644.3, CTPS2, CCDC170, SELENOK, KISS1R, FAHD2A, ADAMTS6, PREPL, NDUFAF2, AL731577.2, PSMA7, AURKB, ENSG00000271714, ENSG00000278013, RGS10, NTAQ1,
ENSG00000255606, ENSG00000251184, ELK3, ICMT-DT, MIR4437, ENSG00000269038, SRBD1, KYAT1, AC008543.5, RHOQ, CLU, POU3F2, ENSG00000278822, ENSG00000259900, CCDC112, AEN, ZNF582, AC008875.1, ACTR3, EXOSC10, PRMT2, LSM1, MILIP, ENSG00000259685, ANGPTL2,
SLC67A2, AL355075.4, NDUFB1, ARHGEF26, MBOAT7, RASD1, RAB11FIP1, ANKRD46, MCFD2, ENSG00000264070, GABRB3, SAP30-DT, RENBP, GRAMD2B, CDC42EP3, PPM1J, ENSG00000224916, ENSG00000278773, TYW1, ANXA11, DAP, RC3H1-DT, MYPOP, KCNG3, SS18L1,
SLC35B1, TSPOAP1-AS1, DIP2A, LOC124904642, ENSG00000226553, C2orf42, UTP25, ENSG00000272162, FKBP4, CCN1, PARS2, ENSG00000255045, AC092171.4, MINK1, ZNF92, ENSG00000267121, PSMC3, C1orf220, KLK8, RILPL2, CCR5AS, MORC4, MT2A, CHTF8, ZMYND19,
LOC105372430, VTN, HSPA14, SFPQ, UBE2I-AS1, MIR1205, HMBOX1, CFAP70, MPDZ, PRLR, ENSG00000265451, CSRP1-AS1, AC004148.1, CCDC33, SMIM10, SEMA3C, GALNT1, TMEM72-AS1, ECT2, AL136301.1, EDEM3, CGREF1, VIRMA-DT, NAA50P2, NFATC3,
AC093152.1, EIF2D, ZNF677, DRICH1, TRAPPC10, PCDH10, RASSF3-AS1, SEC14L5, NEK11, GLT8D2, ARL11, BTNL12P, ZBTB20, SUPT5H, AC074286.1, PAOX, CRNKL1, ENSG00000270332, GNPDA1, ESYT2, FLNC-AS1, ABHD5, TWF2-DT, ENSG00000272104, FGFR1OP2,
STARD8, HAVCR1, ENSG00000277108, CASP9, FAM110A, H2AJ, TNPO3, RCOR1, TIPRL, ANKRD62P1, CYTH3, ENSG00000269145, MROH6, SLC46A1, TRIM24, NFU1, SYF2, TRIM58, CYP46A1, TAGLN2, PLPBP, NXT1, MATN1, LOC124906209, RUNX1T1,
ZNF391, VSIG10L, TOMM7, B3GNT4, DGKQ, HNRNPD, SCAMP5, DDX11L17, TCAF1, VPS13C, AP5M1, EPM2A, RFK, NBAS, PDK1, ZFX-AS1, TTC38, DNASE2, ZMIZ1, TTLL5, RBFOX2, ENSG00000273654, MKLN1-AS, LINC00898, SLC30A9,
SHBG, L3MBTL1, WNT9A, STAU1, PEDS1-UBE2V1, ADAM29, ADA, MIR3143, AL450267.1, NMT1, AL157888.1, SSX3, NBR1, MIR4638, SSUH2, CLHC1, RGMB, ALG6, AC114956.3, PLEKHH2, PSME3IP1, IKZF3, TAX1BP3, ATP6V0B, ENSG00000260498
